Organism: Mus musculus
Source: Mouse Genome Informatics, Mammalian Phenotype annotations of single-gene genotypes

Genes whose perturbation gives this phenotype (2):
- Flt3 (FMS-like tyrosine kinase 3): Flt3<tm2.1Dosm>/Flt3<+> PMID:24255108
- Mirc11: Mirc11<tm1Rdhl>/Mirc11<tm1Rdhl> PMID:27084569

Phenotype: increased pre-pro B cell number
increased number of pro-B cells that are CD45R/B220-positive, CD43-positive, HSA-low, BP-1-negative and Ly6c-negative; this cell type is also described as being lin-negative, AA4-positive, Kit-positive, IL7Ra-positive and CD45R-positive
Identifier: MP:0011815
Parent terms: is a increased pro-B cell number; is a abnormal pre-pro B cell morphology
